protein import into mitochondrial intermembrane space
Homo sapiens, Gene Ontology annotations

The import of proteins from the cytosol across the outer mitochondrial membrane into the intermembrane space.

Identifier: GO:0045041
Synonyms: mitochondrial intermembrane space protein import; protein import into mitochondrial IMS; protein transport into mitochondrial IMS; protein transport into mitochondrial intermembrane space
Parent terms: is a mitochondrial protein import pathway
Child terms with annotated genes: protein import into the intermembrane space via the disulfide relay system (3)
Aspect: biological process
Evidence codes: IBA biological aspect of ancestor; IDA direct assay; IEA electronic annotation; IMP mutant phenotype

Genes annotated directly (5):
- AIFM1 (apoptosis inducing factor mitochondria associated 1): involved in, IMP PMID:26004228
- CCS (copper chaperone for superoxide dismutase): involved in, IMP PMID:24026195
- CHCHD4 (coiled-coil-helix-coiled-coil-helix domain containing 4): involved in, IEA; IBA
- HSPD1 (heat shock protein family D (Hsp60) member 1): involved in, IBA
- TIMM23 (translocase of inner mitochondrial membrane 23): involved in, IDA PMID:29301859

Further genes annotated to more specific terms (1):
GFER
